Set: Disorders of conjunctiva
Species: Homo sapiens
Database: Enrichr library PheWeb 2019
Set type: genes mapped to variants associated with a trait
Resource: http://pheweb.sph.umich.edu/

Genes (26):
CTD-2014B16.3, TMEM64, TM4SF20, PGBD4, DLG2, FHIP1A, IRS2, TSPAN33, MAFB, LINC00908, CAMTA1, HTT, ITPR3, RALYL, AC093802.1, MALRD1, PDE5A, NAV3, SLC10A2, FABP2, ARLN, FIGN, FAT4, PELI2, GPHN,
UBE3D
